Organism: Danio rerio
Source: Gene Ontology annotations
Aspect: molecular function
Evidence codes: IBA biological aspect of ancestor; IEA electronic annotation

Genes annotated directly (1):
- ggcx: enables, IEA; IBA

GO term: gamma-glutamyl carboxylase activity
Catalysis of the reaction: peptidyl-glutamate + reduced vitamin K + CO2 + O2 = peptidyl-gamma-carboxyglutamate + vitamin K epoxide.
Identifier: GO:0008488
Parent terms: is a carboxy-lyase activity
